Organism: Caenorhabditis elegans
Source: Alliance of Genome Resources curated wild-type expression

Genes expressed here (9):
- ccpp-1 (Cytosolic carboxypeptidase 1): (Nematoda Life Stage, in situ reporter) PMID:21982591
- daf-19 (RFX-like transcription factor daf-19): (Nematoda Life Stage, in situ reporter) PMID:20923979
- enpp-1 (Ectonucleotide pyrophosphatase/phosphodiesterase C27A7.1;NUC domain-containing protein): (Nematoda Life Stage, in situ reporter) PMID:35334227
- mcm-3 (DNA replication licensing factor MCM3): (Nematoda Life Stage, in situ reporter) PMID:35334227
- nphp-2 (ANK_REP_REGION domain-containing protein): (Nematoda Life Stage, in situ reporter) PMID:22393243
- npr-10 (G-protein coupled receptors family 1 profile domain-containing protein): (Nematoda Life Stage, in situ reporter) PMID:34465863
- sid-2 (Systemic RNA interference defective protein 2): (Nematoda Life Stage, expression assay) PMID:35334227
- tba-6 (Tubulin alpha chain): (Nematoda Life Stage, in situ reporter) PMID:20421600
- tbb-4 (Tubulin beta-4 chain): (Nematoda Life Stage, in situ reporter) PMID:20421600

Further genes annotated to more specific terms (38):
- mab-21 (Protein male abnormal 21)
- nphp-4 (uncharacterized protein)
- ida-1 (Receptor-type tyrosine-protein phosphatase-like ida-1)
- mec-6 (Mechanosensory abnormality protein 6)
- eat-4 (Major facilitator superfamily (MFS) profile domain-containing protein;putative vesicular glutamate transporter eat-4)
- bbs-5 (BBSome complex member bbs-5)
- ceh-13 (Homeobox protein ceh-13)
- atp-2 (ATP synthase subunit beta, mitochondrial)
- arl-6 (ADP-ribosylation factor-like protein 6)
- che-13 (Intraflagellar transport protein che-13)
- flp-5 (GAKFIRF-amide)
- mab-3 (Protein male abnormal 3)
- dop-4 (Dopamine receptor 4)
- ldb-1 (LIM domain-binding protein 1;LIM interaction domain-containing protein)
- pkd-2 (Polycystin-2)
- lov-1 (Location of vulva defective 1)
- cwp-5 (Coexpressed With Polycystins)
- nphp-1 (Nephrocystin-1-like protein)
- gly-2 (Alpha-1,6-mannosylglycoprotein 6-beta-N-acetylglucosaminyltransferase)
- stam-1 (Signal transducing adapter molecule 1)
- flp-6 (QQDSEVEREMM)
- klp-6 (Kinesin-like protein)
- unc-130 (Forkhead box protein unc-130)
- sop-3 (Mediator complex subunit 1;Mediator of RNA polymerase II transcription subunit 1.1)
- sto-3 (Stomatin-3)
- bbs-2 (BBSome complex member bbs-2)
- mab-20 (Semaphorin-2A)
- eat-20 (Abnormal pharyngeal pumping eat-20)
- che-2 (WD_REPEATS_REGION domain-containing protein)
- ten-1 (EGF-like domain-containing protein;Teneurin-1;Tox-GHH domain-containing protein)
- bbs-1 (BBSome complex member BBS1)
- flp-17 (FMRF-Like Peptide)
- osm-5 (Intraflagellar transport protein 88 homolog)
- bbs-8 (Tetratricopeptide repeat protein 8)
- osm-12 (BBSome complex member bbs-7)
- arl-13 (ADP-ribosylation factor-like protein 13B)
- ins-2 (putative insulin-like peptide beta-type 2)
- osm-9 (Ion transport domain-containing protein)

Structure: ray neuron type B
type B neuron in male sensory ray.
Identifier: WBbt:0006973
Parent terms: is a ray neuron
Child terms with annotated genes: R1B (30); R2B (31); R3B (29); R4B (29); R5B (32); R6B (30); R7B (31); R8B (31); R9B (29)
